Gene group: Unclassified n-glycosyl hydrolases (NGH-U)
Species: Drosophila melanogaster
Database: FlyBase gene groups
Identifier: FBgg0002111
Parent terms: subgroup of N-glycosyl hydrolases (NGH)

Members (2):
- CG9752 (uncharacterized protein)
- Sarm (Sterile alpha and Armadillo motif)
